Organism: Homo sapiens
Source: Harmonizome dataset Sanger Dependency Map Cancer Cell Line Proteomics
Set type: cell line
Association: gene-cell line associations by differential expression of genes across cell lines
Measurement: protein expression by mass spectrometry

Higher abundance (98):
ACOT7, ACSL3, ACTG1P22, AFAP1, AFF2, AGK, AIDA, ALDH1A3, ALMS1, AMACR, ANXA5, ARF4, ARHGAP1, ARL1, BHMT, BPNT1, C17orf75, CACNA1F, CCDC134, CLASP1, CLN5, CNP, COTL1, CYB5R2, CYP27A1,
DCPS, DNAJC10, DPY19L1, ESRP1, FANCD2, G6PD, GPC6, GSN, GTF2E1, HOXB1, HPS5, HSP90AA2P, HYDIN, IARS2, IL6ST, ITGA4, ITPK1, ITPRIP, KIF23, LDHAL6B, LIMCH1, LPCAT2, MAP2K2, MFSD1, MGLL,
MICAL3, MOSPD2, MPG, MROH2B, NQO1, NTF3, PAPSS2, PPM1F, PREP, PRKCD, PTPN12, PYGB, PYGM, PYROXD2, QKI, RAB3GAP2, RAB8B, RAF1, RCOR2, RHEB, ROCK2, RPS27L, SCRN1, SERPINA3, SERPINE2,
SLC26A2, SLC67A1, SND1, SOD2, SPRY4, ST3GAL4, SYNM, TALDO1, TGM3, THEM4, TMEM106B, TMX4, TNPO3, TNS3, TPMT, TPP1, TRUB1, TSPAN13, TUBB2A, TUBGCP2, TXNRD1, UGP2, WDR33

Lower abundance (98):
- ABCG2 (ATP binding cassette subfamily G member 2 (JR blood group))
- ADGRG6 (adhesion G protein-coupled receptor G6)
- ALAS1 (5'-aminolevulinate synthase 1)
- AP3B2 (adaptor related protein complex 3 subunit beta 2)
- ATP11A (ATPase phospholipid transporting 11A)
- ATP1B1 (ATPase Na+/K+ transporting subunit beta 1)
- AURKB (aurora kinase B)
- BACC1 (BPTF associated chromatin complex component 1)
- BCL2 (BCL2 apoptosis regulator)
- CAMSAP1 (calmodulin regulated spectrin associated protein 1)
- CCDC97 (coiled-coil domain containing 97)
- CCNA2 (cyclin A2)
- CCNY (cyclin Y)
- CDC6 (cell division cycle 6)
- CHIC2 (cysteine rich hydrophobic domain 2)
- CKB (creatine kinase B)
- CNTN1 (contactin 1)
- COA7 (cytochrome c oxidase assembly factor 7)
- COX6C (cytochrome c oxidase subunit 6C)
- COX7C (cytochrome c oxidase subunit 7C)
- CPNE2 (copine 2)
- CYP4F11 (cytochrome P450 family 4 subfamily F member 11)
- DCP1B (decapping mRNA 1B)
- DNAJC1 (DnaJ heat shock protein family (Hsp40) member C1)
- DOCK2 (dedicator of cytokinesis 2)
- DUS2 (dihydrouridine synthase 2)
- FANCA (FA complementation group A)
- FGF11 (fibroblast growth factor 11)
- FHL3 (four and a half LIM domains 3)
- FILIP1 (filamin A interacting protein 1)
- FKRP (fukutin related protein)
- GNG5 (G protein subunit gamma 5)
- GPR179 (G protein-coupled receptor 179)
- GRPEL2 (GrpE like 2, mitochondrial)
- JUN (Jun proto-oncogene, AP-1 transcription factor subunit)
- JUND (JunD proto-oncogene, AP-1 transcription factor subunit)
- KLF16 (KLF transcription factor 16)
- KTI12 (KTI12 chromatin associated homolog)
- LARP1B (La ribonucleoprotein 1B)
- LOC105373961
- LPL (lipoprotein lipase)
- LRRC34 (leucine rich repeat containing 34)
- LY75 (lymphocyte antigen 75)
- MAFK (MAF bZIP transcription factor K)
- MAP7D3 (MAP7 domain containing 3)
- MBD1 (methyl-CpG binding domain protein 1)
- MEX3B (mex-3 RNA binding family member B)
- MICAL2 (microtubule associated monooxygenase, calponin and LIM domain containing 2)
- MME (membrane metalloendopeptidase)
- MOCS1 (molybdenum cofactor synthesis 1)
- MORC2 (MORC family CW-type zinc finger 2)
- MRPS11 (mitochondrial ribosomal protein S11)
- MRPS15 (mitochondrial ribosomal protein S15)
- MRPS23 (mitochondrial ribosomal protein S23)
- MRPS28 (mitochondrial ribosomal protein S28)
- MRPS33 (mitochondrial ribosomal protein S33)
- MRPS5 (mitochondrial ribosomal protein S5)
- MRPS9 (mitochondrial ribosomal protein S9)
- MXRA7 (matrix remodeling associated 7)
- NDUFB8 (NADH:ubiquinone oxidoreductase subunit B8)
- NLRX1 (NLR family member X1)
- NOL8 (nucleolar protein 8)
- NUDT2 (nudix hydrolase 2)
- NUSAP1 (nucleolar and spindle associated protein 1)
- ORC1 (origin recognition complex subunit 1)
- PAG1 (phosphoprotein membrane anchor with glycosphingolipid microdomains 1)
- PCDH7 (protocadherin 7)
- PITPNM1 (phosphatidylinositol transfer protein membrane associated 1)
- POP7 (POP7 ribonuclease P/MRP subunit)
- PRCC (proline rich mitotic checkpoint control factor)
- PUS1 (pseudouridine synthase 1)
- RABEP1 (rabaptin, RAB GTPase binding effector protein 1)
- RFFL (ring finger and FYVE like domain containing E3 ubiquitin protein ligase)
- RNF126 (ring finger protein 126)
- SAC3D1 (SAC3 domain containing 1)
- SATB2 (SATB homeobox 2)
- SDC4 (syndecan 4)
- SLC16A1 (solute carrier family 16 member 1)
- STOM (stomatin)
- SUZ12 (SUZ12 polycomb repressive complex 2 subunit)
- TCF20 (transcription factor 20)
- TCF7 (transcription factor 7)
- TECPR2 (tectonin beta-propeller repeat containing 2)
- TFAM (transcription factor A, mitochondrial)
- TIMM10 (translocase of inner mitochondrial membrane 10)
- TJAP1 (tight junction associated protein 1)
- TMEM70 (transmembrane protein 70)
- TOPBP1 (DNA topoisomerase II binding protein 1)
- TRAFD1 (TRAF-type zinc finger domain containing 1)
- TSR3 (TSR3 ribosome maturation factor)
- TUBA4A (tubulin alpha 4a)
- TUBGCP4 (tubulin gamma complex component 4)
- TUSC3 (tumor suppressor candidate 3)
- TXLNG (taxilin gamma)
- USP36 (ubiquitin specific peptidase 36)
- WRAP53 (WD repeat containing antisense to TP53)
- YJU2 (YJU2 splicing factor homolog)
- ZNF579 (zinc finger protein 579)

Set: WM278
cell line derived from Melanoma Tumour (Cell Model Passports, SIDM00975)
Link: https://cellmodelpassports.sanger.ac.uk/passports/SIDM00975
